Organism: Xenopus tropicalis
Source: Gene Ontology annotations
Aspect: molecular function
Evidence codes: IBA biological aspect of ancestor; IEA electronic annotation

Genes annotated directly: enables, IEA (4):
- apov1 (apovitellenin 1 gene 1)
- apov1.2 (apovitellenin 1 gene 2)
- crim1 (cysteine rich transmembrane BMP regulator 1 (chordin-like))
- serpine1

Genes annotated directly: enables, IBA (7):
- LOC100487727 (protein phosphatase 1 regulatory subunit 12A)
- mapt (microtubule associated protein tau)
- ppp1r12a (protein phosphatase 1 regulatory subunit 12A)
- ppp1r12c (protein phosphatase 1 regulatory subunit 12C)
- ppp1r16a (protein phosphatase 1 regulatory subunit 16A)
- ppp1r16b (protein phosphatase 1 regulatory subunit 16B)
- txnip (thioredoxin interacting protein)

Further genes annotated to more specific terms (225):
a2ml1f, anxa1, spock3, prkar1b, XB5905938, aplp2, a2ml3a.2, serpinb4, rtkn, XB22169518, ppp1r8, LOC116412043, LOC116408062, LOC116406470, ppp1r1b, glmn, spry4, uvssa, LOC101730330, LOC116412416, uri1, LOC101731845, LOC116410828, a2ml3a.5, a2ml3b.2,
serpini2, ovos5d, serpind1, ovos5f, cst7, LOC100492134, oaz2, pinx1, psmf1, cdkn1a, a2ml3b.4, cst8, LOC100491968, LOC100487369, hexim1, a2ml3a.4, asb8, itih3, serpinh1, inka1, ppp1r14c, serpinb5, adgrv1, c5, LOC100488442,
prkar2a, LOC101732997, fbxo5, spint2, itih2, tmbim6, ctsf, LOC101732535, naip, LOC100489901, tinagl1, prkar1a, spry2, LOC100496190, LOC101734964, angptl4, timp2, a2ml3b.5, reck, oaz1, LOC100170611, pkig, LOC100490088, LOC105948230, XB5728872,
cpamd8, LOC100498318, tesc, ppp1r14b, serpinb1, papln, ankrd42, rundc3a, deptorl, deptor, sh3bp5l, timp4, anxa2, LOC100038041, LOC116410829, spink2, serpinc1, spry1, cdkn1b, styxl1, ppp1r11, c3, LOC116408737, serpina3m, ovos5c,
LOC105945141, hrg, anos1, LOC100488834, LOC116410827, serpina3k, ppp1r1c, cstb, col6a3, LOC108646250, serpini1, XB990108, pkia, lxn, csta, ovos5b, cdkn2b, LOC116406436, camk2n1, ppp1r1a, tfpi2, cd109, csta.2, pak1ip1, spock2,
LOC116408036, anxa3, app, wapl.2, arpp19, serpina3, cd109.3, LOC116412468, wfdc2, ensa, LOC100497914, serpinb6, serpina1, LOC116412236, itih5, wfdc1, cdkn2c, a2ml1c, ppp1r14a, a2ml3a, a2m, fetubl, agt, LOC116406726, a2ml3a.3,
c4a, anp32e, dsppl.2, prkar2b, LOC101733718, cd109.5, LOC105947880, ovos5j, phactr1, a2ml3b.3, serpinb11, a2ml3b, angptl3, LOC116406892, ten1, umodl1, ovos5h, anxa1.2, pabir2, pabir3, ppp1r2, timp1, ambp, phactr3, prex1,
phactr2, kng1, ppp1r26, spry3, serpinf2, LOC116406712, LOC100485348, serpinf1, col28a1, prkrip1, a2mb, cast, LOC100492966, ppp1r14d, spint1, fetub, LOC101730404, cst3, cd109.6, ibtk, itih6, LOC105947283, inka2, serpina10, LOC100494615,
cd109.2, LOC100497762, col7a1, ovos5a, timp3, prex2, LOC116410826, pkib, ovos5e, csta.3, cdkn2d, cdknx, col6a5, fetubl.4, serpine3, LOC101734099, pot1, gckr, ahsg, ppp1r17, serpine2, LOC100486969, serpinb10, rarres1, camk2n2

GO term: enzyme inhibitor activity
A molecular function regulator that reduces a catalytic activity.
Identifier: GO:0004857
Parent terms: is a enzyme regulator activity; is a molecular function inhibitor activity
Child terms with annotated genes: GTPase inhibitor activity (1); ornithine decarboxylase inhibitor activity (2); telomerase inhibitor activity (3); cyclase inhibitor activity (1); kinase inhibitor activity (35); phosphatase inhibitor activity (23); peptidase inhibitor activity (152); lipase inhibitor activity (6); ubiquitin-protein transferase inhibitor activity (2); nuclease inhibitor activity (1); RNA polymerase inhibitor activity (1)
